Organism: Homo sapiens
Source: Enrichr library Rummagene transcription factors
Set type: gene sets mined from supplementary tables of open-access papers
Resource: https://rummagene.com/

Genes (27):
ANGPTL7, APOE, C8orf44-SGK3, CDH23, CHAF1B, EDNRA, ERRFI1, F2R, GART, GIMAP1, GP1BB, GP5, HIF1AN, IFNGR2, ITGA2B, MPL, MYOG, RBP1, RCAN1, RNF19B, SGK3, SLC14A1, SOD1, TREML1, TTC3,
UAP1, VWF

Set: PMC4431731-pgen.1005211.s002.xlsx-NON-ERG TRISOMY-Unnamed 20 ERG
Study: PMC4431731
